Compound: auranofin
Species: Homo sapiens
Database: DrugCentral

Targets (10):
- ADORA3 (adenosine A3 receptor): pKi 6.02; gpcr
- ADRA2A (adrenoceptor alpha 2A): pKi 6.48; gpcr
- ADRA2B (adrenoceptor alpha 2B): pKi 6.44; gpcr
- ALOX5 (arachidonate 5-lipoxygenase): enzyme
- DRD3 (dopamine receptor D3): pKi 6.65; gpcr
- DRD4 (dopamine receptor D4): pKi 6.405; gpcr
- FYN (FYN proto-oncogene, Src family tyrosine kinase): pIC50 5.922; kinase
- NR3C1 (nuclear receptor subfamily 3 group C member 1): pKi 6.223; nuclear hormone receptor
- TRPA1 (transient receptor potential cation channel subfamily A member 1): activator; pEC50 6; ion channel
- TXNRD1 (thioredoxin reductase 1): enzyme
